Disease: Microphthalmia/Coloboma 13
Species: Homo sapiens
Database: Rat Genome Database disease ontology annotations
Description: An autosomal recessive disorder characterized by variable ocular anomalies, even between eyes within the same patient. Caused by homozygous mutation in an enhancer for the IHH gene located within the NHEJ1 gene on chromosome 2q35.
Identifier: DOID:9009206
Synonyms: MCOPCB13
Parent terms: is a Isolated Microphthalmia with Coloboma
Evidence codes: IAGP association of genotype and phenotype

Genes annotated directly (1):
- NHEJ1 (non-homologous end joining factor 1): IAGP from OMIM; IAGP from ClinVar PMID:25741868
